Gene set: MP_ABNORMAL_ADRENAL_GLAND_SECRETION
Species: Mus musculus
Database: MSigDB 2026.2.Mm, Mammalian Phenotype Ontology
Description: altered ability of the surparenal gland to produce or secrete hormones
Exact source: MP:0001739

Members (21):
Vav2, Tlr2, Slc23a2, Lep, C2cd5, Chga, Apoe, Crh, Tfap2a, Rcan1, Anxa1, Snapin, Drd2, Cadps, Lrrk2, Itsn1, Egln3, Foxa1, Pla2g10, Chgb, Ly6e
